# Marfan Syndrome

Organism: Homo sapiens
Source: Harmonizome dataset HuGE Navigator Gene-Phenotype Associations
Set type: phenotype
Association: gene-phenotype associations by automated GWAS curation
Measurement: genetic association by text-mining

OMIM mapping confirmed by DO. [SN]. (Human Disease Ontology, DOID_14323)

Genes (8):
- ACE (angiotensin I converting enzyme)
- ACTA2 (actin alpha 2, smooth muscle)
- AGT (angiotensinogen)
- FBN1 (fibrillin 1)
- MTHFR (methylenetetrahydrofolate reductase)
- TGFBR1 (transforming growth factor beta receptor 1)
- TGFBR2 (transforming growth factor beta receptor 2)
- TGFBR3 (transforming growth factor beta receptor 3)
